# molecular function activator activity

Organism: Arabidopsis thaliana
Source: Gene Ontology annotations
Aspect: molecular function
Evidence codes: IPI physical interaction

A molecular function regulator that activates or increases the activity of its target via non-covalent binding that does not result in covalent modification to the target.

Genes annotated directly (1):
- ETT (Transcriptional factor B3 family protein / auxin-responsive factor AUX/IAA-like protein): enables, IPI with IND PMID:30202032

Further genes annotated to more specific terms (287):
AT2G37290, AT4G37810, emb2004, PTAC12, AT3G54360, AT1G79640, AT2G35795, RALF1, AT3G18580, CDC20.5, PDK1, ACBP2, AT2G01540, ZIGA4, AGD4, THX, AT1G13460, AGD8, URED, ARFA1D, ARF1, THM1, AT4G32630, AT5G24510, RPA,
AT1G71866, AT5G23280, AT5G27945, ATB' DELTA, AT4G34270, TPX2, AGD13, AT1G59835, AT5G47540, AT2G30710, DCP1, RALFL14, AT4G13730, AT1G31670, RALFL24, AT3G01015, AT1G22270, AT3G09700, AT5G47700, TRXF1, AT5G24390, FZR3, RALFL9, GLU1, RGF6,
AT1G49800, ARFA1E, AGD7, ZAC, CYCT1;2, AT5G37740, RALFL21, RALFL25, CYCT1;1, PSK3, RGF7, AT1G66360, AT4G12170, RALFL29, AT5G43670, FZR2, RALFL27, C2, AHP2, RALFL30, EPF1, AT1G73110, CAK4, UREF, AT5G12150,
TY1, ARFD1B, AT4G19045, AT3G06000, AT2G20440, RALFL6, AT2G37160, PSK5, CEP10, AGD5, AT4G03100, CKS1, PLDALPHA1, RALFL22, EPF2, AT5G52580, AT1G70790, AT3G12050, AT1G48590, AT5G58450, RCA, TRX1, RALFL26, AT1G06135, AT1G80133,
AT5G37478, MOB1-like, ARFB1A, AT1G08340, AT1G04830, G18F, ARFA1B, AT2G39280, PEX12, ACBP1, AT5G22090, CPSUFE, AT1G23700, ty2, PTAC9, CDC20.2, RALFL10, ATHM2, AT1G05520, AT2G43490, CLE10, AT4G17270, RALFL19, PSK4, ATERDJ3B,
AT2G22942, GUN4, REN1, DAW1, AT4G29950, AGD1, RGF1, AT3G06670, RALFL11, AT5G20440, AT2G23445, AT3G50610, RALFL7, AGD6, ROPGAP3, AT1G23140, PEX22, CDC20.1, CYCT1;4, AT5G06410, RANGAP1, AT5G19390, SUFE2, AT3G23123, CCS52A2,
RALFL28, AT3G59570, AT4G00810, AT5G58510, TRX-M4, ARFA1F, RGF2, AT4G24100, AT4G22860, AT5G66815, RANGAP2, RGF8, CDC20.4, AT1G16950, AT5G53570, PSK6, AT2G35612, ATB' BETA, RALFL2, CLL2, CDC20.3, CYCT1;3, RALFL34, AT5G58110, RALF23,
AT4G11990, AT5G45190, UREG, AT2G32885, AT5G07170, AT1G29290, J2, CHAL, RALFL8, OSB3, AT3G13898, ATHM3, AT2G31335, AT2G40530, AT5G22400, AT4G01810, OSB1, PR1, AT3G53390, AT5G15510, AT1G73580, AT5G66816, RALFL16, AT1G01100, NIG,
RGF5, AGD2, RALFL15, AT2G19240, AT5G47710, PCNA2, ATG18G, AT4G17020, AT3G26020, AT1G78190, ATB' ALPHA, CEP8, EHB1, CKS2, VPS9B, AT5G62240, AT5G25510, RGS1, AT4G14160, AT4G08960, AT3G07940, CEP7, AT2G23440, J3, AT5G55060,
RALFL20, NTRC, AT5G49390, RALFL4, AT5G20430, RALFL12, AT5G10310, TRXF2, AT5G03030, EMB2753, AT5G44270, SNF4, PCNA1, AT4G02400, AT5G57210, PSK1, RGF4, ARF1A1C, AT5G56900, CLE9, RALFL18, AT1G60913, ATG18H, RALFL32, AT1G06137,
AT2G03410, QS, RALFL13, AT2G21630, ABI2, MKK9, AT4G10730, AT3G11490, AT1G24290, AT5G14720, OSB4, RGF9, AT2G31345, MTSSB, AT1G70430, CLL1, AT4G14480, SFC, AT3G54930, RALFL5, ATB' GAMMA, AT3G21650, AT1G70810, PA200, RALFL31,
TTN1, RALFL17, RGF3, RALFL3, AGD15, AT1G47485, PSK2, AT5G08600, AGD9, AT3G23660, RALFL33, AT3G55020

Identifier: GO:0140677
Parent terms: is a molecular function regulator activity
Child terms with annotated genes: ATPase activator activity (10); enzyme activator activity (189); signaling receptor activator activity (86); transcription regulator activator activity (2)
